Organism: Mus musculus
Source: DIANA-TarBase v9

Targets supported by HITS-CLIP (1):
Wdr37

microRNA: mmu-miR-5626-5p
